RDW - Red blood cell distribution width result
Homo sapiens, DisGeNET, all sources

UMLS: C1304746
Class: Laboratory or Test Result

Score 0.1 to 0.3 (593):
ABL1, ABO, ADCY9, AP2B1, CRYBG1, ANK1, APOB, APOE, ATF3, ATOX1, ATP1B3, ATP2B4, ATR, BACH1, BCKDHA, BMPR2, BNIP3L, ZFP36L1, C1S, PTTG1IP, RUNX1, CBFB, CCNA2, CCND3, CCNE1,
CCNF, CD33, CD36, CDH1, CDH3, CDKN2A, CHD4, COL1A1, CPS1, CRAT, CSNK1G2, DCK, DNM2, TRDMT1, E2F2, TYMP, EEF1A1, ENO3, MECOM, EZH2, FBN2, FECH, FLT3, FUT3, G6PD,
GALNT2, GAS6, GCDH, GCKR, GMPR, GSTA2, GTF2I, GYPA, GYPB, H3-3B, HBM, HBB, HBD, HBE1, HBG2, HBZP1, HELLS, HFE, HK1, IGF1R, IL1RN, IL2RB, IL6R, FOXK2, INPP5B,
INSR, CD82, TNPO1, LIPA, FADS1, LPL, LYN, MXD1, SMAD7, RAB8A, AFDN, ALDH6A1, MPST, ABCC1, MTHFR, MUC4, MVK, MYBL2, MYO1A, MYO1D, MYO9B, NEK2, NEO1, NFRKB, NMT1,
NOTCH1, NRF1, PAK2, PEPD, PEX12, PGC, PIM1, PIK3R1, PLAUR, PLD1, PLEK, PMS2P1, PPARG, PTPA, PRIM1, PRKAG1, PRKCE, PSMB5, PTK2, PTPRH, RAC1, RAD9A, MOK, RALGDS, RAPSN,
RBL1, RHCE, RHD, RP1, RRM1, ATXN7, ITSN1, SHBG, SKI, SKP2, SLC4A1, SLC12A2, SLC22A4, SMARCA2, SPTA1, SPTB, SS18, DENND2B, STK10, STRN, TAC3, HNF1A, TF, TFR2, TFRC,
THRA, THRB, TK1, TPM1, TPP2, UBE2L3, UGCG, USF2, ZKSCAN1, ZNF217, BRD3, NCOA4, DPF3, NRIP1, AXIN1, GFI1B, PLA2G6, STX7, CUL4A, CUL3, BCAS1, AP3B1, PDLIM4, HSD17B6, ABCB11,
IRS2, PABPC4, IQGAP1, KSR1, SQSTM1, SGPL1, ZPR1, BTRC, P4HA2, KALRN, HIP1R, PKD2L1, PIGQ, CBFA2T2, PDCD5, ZNHIT3, LIPG, FADS2, CDYL, THEMIS2, PGS1, PSMF1, ZNF516, LPIN2, KIAA0040,
LRRC14, CEP57, GARRE1, KMT2B, TBC1D5, PIEZO1, SERTAD2, ZBTB24, CEP170, ZC3H11A, FIG4, G3BP2, RABGAP1L, RNF10, OXSR1, SLC23A2, SCO2, CHAF1A, AP1M2, ABCC5, ABCB6, TSPAN32, TRIM10, ARPC2, LPCAT3,
RCL1, LRRC23, ABCA7, COG5, KAT5, ARPC1A, PAIP1, IGF2BP2, FARS2, SLC12A7, HBS1L, SRSF10, ENTR1, FAM114A2, ME3, MORF4L1, KDELR2, SPACA9, CIT, AP4S1, CHEK2, GALNT6, TP53TG1, TMC6, COPZ1,
ANKRD26, R3HDM2, ANKRD6, NT5C2, MAST1, SV2C, MAST3, SWAP70, AVL9, RCOR1, CYFIP1, ATP11B, ACSBG1, ZC3H4, SYNE2, PLCL2, VPS13A, TBC1D12, PDS5A, ATP11A, ZC3H7B, CLUH, EHBP1, DNAJC13, KHNYN,
SUN1, SMG5, SIK3, ZFPM2, SLC7A8, GPR161, ABCA6, BRD4, SMUG1, PATZ1, CD2AP, MKRN2, BACE1, PPP1R15A, OSBP2, RPL36, TRIM58, PNKD, KANK2, LSM14A, CCDC69, NAT9, OR2M4, ERAL1, OR7E47P,
DAPP1, EIF2AK1, PDE7B, ARFIP1, BBS9, SLC27A6, BZW2, PARVB, HOOK2, PDZRN4, SCAPER, HP1BP3, TXNDC11, MLXIPL, METTL25B, ANGPTL4, ASB3, TUBD1, SHISA5, NT5C3A, BET1L, KLF3, SLC25A37, ARL17A, FZR1,
TAOK3, RWDD1, PRKAG2, POLK, ZC3HC1, CYRIB, TRIM33, KLF13, CDK12, BCL11A, ZFYVE1, A4GALT, ANLN, SMOX, ARL15, ZNF853, NUTM2F, KLHL24, AHI1, GATAD2A, BCAS3, ST7L, BLTP3A, NSD3, THG1L,
RMND1, HEATR3, USP47, WIPI1, RBM23, PRMT6, INTS10, RESF1, SLC47A1, ASXL2, ACOXL, PPP6R3, TMEM63B, DNAJA4, SLC30A10, SOX6, BMP2K, ZCCHC8, CARMIL1, TRMT1, ZNF407, NPLOC4, FRMD4A, LUC7L, CEP72,
FAM222B, DHX32, GNG12, YLPM1, BCCIP, SPHK2, OTOR, PRTFDC1, RSRP1, LYRM4, RTN4, LYRM2, AS3MT, PLEKHG5, REXO1, PPM1H, LRRC47, PLEKHG1, AHRR, GPR158, NUFIP2, WDFY1, DIP2B, EP400, ARHGAP23,
HCN3, FBRSL1, EPG5, MARK4, HAMP, EEFSEC, SLC22A23, RNF123, PCIF1, CDH23, SMOC1, TMBIM1, VSIR, SLC39A8, FN3K, ADGRL4, SUSD1, FNDC3B, WNK1, PYCR3, BRD9, CENPBD2P, FTO, CENPO, CERS4,
ZDHHC14, TBL1XR1, CLMP, C10orf88, BBOF1, WDCP, CPEB4, GKAP1, PNPLA3, SKIC8, SLC35G2, ILKAP, CLPTM1L, ITFG1, FAM117A, DOCK8, ZNF611, TRAPPC9, L3MBTL2, ESYT3, FAM234A, NCALD, ANKRD27, ZNRF3, RNASEH2C,
GTF2IRD2, YIPF4, WDR83, KDM2B, SPSB2, UNC119B, BUD13, RSPO3, PARP10, MFSD2A, TIGD5, FBXL20, TOX2, FRMD5, NKD2, SLC22A16, HELZ2, GAL3ST3, AQP10, PAPLN, EXOC3L2, MCU, TMEM259, RCCD1, MIDEAS,
WDR20, MTDH, LMBRD2, C1orf105, MOB1B, ZFAND4, H2AZ2, CDCA5, SLC25A26, FCHO2, RMI2, TM4SF18, SLC16A10, SPACA3, C19orf47, EMID1, TMEM171, NOL4L, MROH8, SIRPA, ARHGAP42, RFLNA, CFAP251, PPP1R36, ARMH4,
SLC22A31, ARK2N, CNIH3, NOL4L-DT, GAREM2, ERFE, CMC1, CDCA2, SDAD1P1, TTLL11, ZFPM1, HFM1, TTLL9, TMPRSS6, UBXN2A, ZNF800, STKLD1, VSTM4, MARCHF8, CCDC162P, AK9, DAGLB, IL27, CERS6, EHBP1L1,
ZMIZ1-AS1, HEXD, KANSL1, SEC14L4, FAM86B3P, NSMCE2, LIN9, TRIM59, SLC6A19, MIR3667HG, BMP8A, TEX9, HSD11B1L, MIGA1, C3orf62, MAST4, PSMA3-AS1, SMIM1, DIPK1A, MFSD2B, C9orf153, LINC02381, LINC01122, VLDLR-AS1, ALG11,
EIF2AK4, SUZ12P1, SLC2A1-DT, UQCC5, RP9P, MIR4435-2HG, MIR3936HG, CPSF4L, SLC12A2-DT, GAS6-AS1, LITATS1, PPIEL, CCDC192, DPY19L1P1, MKRN2OS, INHCAP, TPT1-AS1, LINC00582, CEP164P1, CSPG4P13, TSNAX-DISC1, ZBED6, PRMT5-AS1, ARL17B, L3MBTL2-AS1,
TSPOAP1-AS1, LINC02615, STIMATE-MUSTN1, BORCS7-ASMT, RNA5SP244, ANTXRLP1, VPS33B-DT, SPRY4-AS1, LINC01471, LINC01476, C5orf67, LINC01149, PABPC4-AS1, PIK3IP1-DT, LINC01169, DDN-AS1, EPS15-AS1, NTRAS
